Adult Rhabdomyosarcoma
Homo sapiens, Harmonizome dataset DisGeNET Gene-Disease Associations

Link: https://www.disgenet.org/browser/0/1/0/C0279550
Set type: disease
Association: gene-disease associations curated from genetic association studies
Measurement: genetic association by data aggregation from genome-wide association and other genetic association studies

Genes (474):
KDM1A, RAF1, CEACAM3, MET, MOK, MAPK14, TBX2, HSP90AA1, CXCL12, MSTN, PLAU, HMGXB3, EGF, ERG, NCOA2, PLK1, NOG, ACTB, CAV1, GLB1, VANGL2, EZR, TNFRSF10B, NRAS, ABCB1,
IGF1, GSK3B, EML4, IL6, RITA1, ACTL6A, WNT2, NOS1, SPP1, GOLPH3L, HDAC9, DUX4, ETV7, DYRK1B, MEF2D, GLI2, PDGFC, EGFR, SLC52A2, CEP164, SOX11, HMGB1, TH, AGER, LARGE1,
MMP2, SRMS, CTNNB1, CAV3, UTRN, AKT1, CCN3, GRAP2, MB, FCGRT, TNF, ABCB4, NGF, NF1, NR4A1, SATB2, NBN, FOXM1, PTBP1, FSD1L, NES, IL15, TTN, OLFM1, UTS2,
ERBB2, NHS, BAG3, FGFR3, INSR, FEM1A, FHL2, MAGT1, F3, NUTM1, PIK3CD, MYCN, ALK, EIF3K, STIM1, IGFBP6, GORASP1, PARD3, MTOR, MMP9, SOX2, LGALS3, DEPDC1B, DICER1, PIK3CB,
TFRC, SSX2, FN1, RBBP7, ATP2B1, TP53, STAT6, HRG, PDGFRB, HLA-A, IL22, SS18, ALPP, WLS, SMYD1, MYOD1, AHSA1, CHPT1, SERPINE1, DNER, WASF1, SMAD4, POU4F1, IL21, PDLIM5,
OLIG2, HRAS, CLTCL1, PLG, H2AX, ZHX2, PSG2, JAG1, CFHR1, RGN, ODC1, PAX3, EDN3, SLC2A1, SLC67A1, DAG1, MDM4, CYP2B6, NPM1, BCL2L1, MYF5, LMO4, PLAT, LUC7L3, FOXS1,
BMP4, TNFSF14, BFSP2, TBX3, TNFRSF13C, HSPA4, F2RL2, AP2A1, VIM, EZH2, PVALB, PAK1, RPE65, EWSR1, SLC12A9, PHOX2B, TNNT1, CAVIN1, ENOX2, TDP1, HMGA2, EPHA3, LIF, TGFBR1, ROCK1,
PNPLA2, GGCT, HLA-DMA, MBD2, BCL2, SMARCA4, SDF4, RNF19A, CARM1, PPP1R12A, PDGFRA, HGF, SNRPF, PIK3CG, GLI1, PTCH1, BMP2, SLPI, DMPK, PARP1, ORAI1, TNC, WT1, CD99, CAV2,
CRKL, IL4, IGF1R, XIAP, ABCG2, CIITA, SIRT1, TBC1D9, TGFB1, TP63, DMD, MKI67, RAG2, IL1R1, ST8SIA2, PDIK1L, PACC1, ALB, HDAC4, SP1, ITGA2, CDK4, WEE1, MARCKSL1, CCL5,
KIDINS220, ARHGEF25, TNFSF10, ETV4, SOS1, FBXW4, ENG, WDR48, CCND2, FOXF2, NEU2, AADAC, BMF, ZNF609, PAX7, MAP3K10, ARPC5, FLT1, PTH, NCOA1, GPT, EPHB4, CDKN2A, CCL2, SMUG1,
LEF1, SLC16A3, RB1, DLK1, TFCP2, SGCA, NELL1, MIB1, MGMT, CD274, IFNG, G6PD, PHB2, NOTCH1, NOTCH3, PTPN22, ALPI, BRAF, CXCR4, NLRP2, FADD, PCDHA4, POLDIP2, CEACAM7, SSX1,
PTCH2, CDKN1A, SLC16A4, FGF2, HIF1A, SHH, MDM2, CDKN1C, HMOX1, RASGRF1, ZNF281, IGF2, ABCC1, HES1, MAPK3, CIB2, PTPRC, CXCR2, MMRN1, NTRK1, NOS2, AIMP2, RELA, FGFR1, MT-CO2,
FOXF1, TERT, CXCL8, EPHB2, CETN1, SETD2, CKAP4, DUX1, FGFR4, ERBB3, PROM1, CIC, MAML1, XAB2, CD47, INSRR, VEGFA, PLIN5, SP3, IGFBP2, CHEK2, ANPEP, ITGAM, TANC1, MMP14,
SNAI1, PANX1, SMARCB1, UCHL3, MYF6, EFS, SERPING1, ENO2, TAT, EPO, GABPA, P4HTM, SIRT2, NANS, ESR1, MYOG, VGLL2, DES, RHOA, CDKN2B, ST8SIA4, DNMT3B, TAFAZZIN, HOXB6, IRS1,
MYC, HPSE, JARID2, CDH15, IL6ST, IAPP, SYP, TSPAN31, MAP2K4, SMO, LTK, CASP8, SUFU, PIK3CA, TFE3, ARRB1, CRK, GOLPH3, CXCL16, KIT, SPRY4, MPST, PPRC1, HNRNPH1, FNDC5,
ATM, RRM2, FAM193B, CAVIN4, BRD1, CNR1, YAP1, PAX9, HES6, PTPN11, RPS6KA2, PPARA, CEACAM5, VPS13A, HDAC6, EPOR, PRSS57, ZNF331, OBP2A, MTMR11, MAP2K7, DLL1, KITLG, ZBTB16, PLAG1,
FOXO3, EGR1, COL11A2, PRKCI, SGK1, SIX1, MAPK8, NACA, PTHLH, SYT1, PCNA, PTEN, FEV, DCC, MCL1, CDC42, KIF22, TXN, COIL, GLI3, IL24, ACVRL1, APP, ICAM1, ESR2,
CCK, CCND1, PAM, SYNJ1, TRA, PTGS2, HDAC3, PKN1, UVRAG, MSTO1, YES1, KRAS, HEY1, ACKR3, CASP3, BIRC2, SERPINF1, CLTC, NFE2L2, NR1I2, FUS, CDKN2C, MAPK1, SLFN11, TWIST2,
ILK, YBX1, RBPJ, RHD, GPC5, FOXO1, MEF2C, CFH, SUZ12, KAT2B, BUB1B, SPRY1, FSD1, STAT3, LRPPRC, F2R, SMARCA1, WNK1, SPRY2, MRM2, CA5A, IGF2BP1, PMS2, DHDDS
